GO term: rRNA small subunit aminocarboxypropyltransferase activity
Species: Gallus gallus
Database: Gene Ontology annotations
Description: Catalysis of the reaction: N1-methylpseudouridine in small subunit rRNA + S-adenosyl-L-methionine = H+ + N1-methyl-N3-[(3S)-3-amino-3-carboxypropyl]pseudouridine in small subunit rRNA + S-methyl-5'-thioadenosine.
Identifier: GO:0106388
Parent terms: is a transferase activity, transferring alkyl or aryl (other than methyl) groups; is a catalytic activity, acting on a rRNA
Aspect: molecular function
Evidence codes: IBA biological aspect of ancestor; IEA electronic annotation

Genes annotated directly (1):
- TSR3 (TSR3 ribosome maturation factor): enables, IEA; IBA
